Organism: Caenorhabditis elegans
Source: Gene Ontology annotations
Aspect: biological process
Evidence codes: IBA biological aspect of ancestor; IEA electronic annotation; IMP mutant phenotype

Genes annotated directly (3):
- fer-1 (C2 domain-containing protein;Sperm vesicle fusion protein fer-1): involved in, IMP PMID:7056795
- fld-1 (TLC domain-containing protein fld-1): involved in, IMP PMID:30509349; IBA
- M04F3.5 (IMD domain-containing protein): involved in, IEA

Genes annotated directly: involved in, IBA (4):
Y48G8AL.13, F41H10.5, K12H6.6, M02B1.3

Further genes annotated to more specific terms (22):
- arv-1 (Protein ARV)
- atg-18 (Autophagy-related protein 18)
- atg-9 (Autophagy-related protein 9)
- cav-1 (Caveolin;Caveolin-1)
- cav-2 (Caveolin-2)
- ced-8 (Cell death abnormality protein 8)
- epg-3 (Ectopic P granules protein 3;Transmembrane protein 49)
- lgg-1 (Protein lgg-1)
- lgg-2 (Protein lgg;Protein lgg-2)
- lgg-3 (Ubiquitin-like protein atg-12)
- lst-4 (PX domain-containing protein;Sorting nexin lst-4)
- scrm-1 (Phospholipid scramblase)
- scrm-2 (Phospholipid scramblase)
- scrm-3 (Phospholipid scramblase)
- scrm-4 (Phospholipid scramblase)
- scrm-5 (Phospholipid scramblase)
- scrm-6 (Phospholipid scramblase)
- scrm-7 (Phospholipid scramblase)
- scrm-8 (Phospholipid scramblase)
- sdpn-1 (SH3 domain-containing protein)
- toca-1 (Transducer of Cdc42-dependent actin assembly protein 1 homolog)
- toca-2 (Transducer of Cdc42-dependent actin assembly protein 2 homolog)

GO term: plasma membrane organization
A process that is carried out at the cellular level which results in the assembly, arrangement of constituent parts, or disassembly of the plasma membrane.
Identifier: GO:0007009
Synonyms: plasma membrane organisation
Parent terms: is a membrane organization; part of endomembrane system organization
Child terms with annotated genes: plasma membrane repair (5); plasma membrane phospholipid scrambling (11); T-tubule organization (1); plasma membrane raft organization (2); regulation of plasma membrane sterol distribution (1); plasma membrane tubulation (4)
